Pathway: BIOCARTA_STATHMIN_PATHWAY
Species: Homo sapiens
Database: MSigDB C2, Enrichment Map gene sets

Genes (15):
- CAMK4 (calcium/calmodulin dependent protein kinase IV)
- CCNB1 (cyclin B1)
- CD2 (CD2 molecule)
- CD3D (CD3 delta subunit of T-cell receptor complex)
- CD3E (CD3 epsilon subunit of T-cell receptor complex)
- CD3G (CD3 gamma subunit of T-cell receptor complex)
- CDK1 (cyclin dependent kinase 1)
- HSPA5 (heat shock protein family A (Hsp70) member 5)
- MAPK13 (mitogen-activated protein kinase 13)
- PRKACG (protein kinase cAMP-activated catalytic subunit gamma)
- PRKAR1A (protein kinase cAMP-dependent type I regulatory subunit alpha)
- PRKAR1B (protein kinase cAMP-dependent type I regulatory subunit beta)
- RB1CC1 (RB1 inducible coiled-coil 1)
- TSG101 (tumor susceptibility 101)
- UHMK1 (U2AF homology motif kinase 1)
